Organism: Caenorhabditis elegans
Source: Alliance of Genome Resources disease annotations
Evidence codes: IEA electronic annotation

Associated genes (1):
- rbr-2 (Lysine-specific demethylase rbr-2): implicated via orthology, IEA based on KDM5B (Hsa)

Disease: autosomal recessive intellectual developmental disorder 65
An autosomal recessive intellectual developmental disorder that has material basis in homozygous or compound heterozygous mutation in the KDM5B gene on chromosome 1q32.
Identifier: DOID:0081226
Synonyms: INTELLECTUAL DISABILITY, AUTOSOMAL RECESSIVE 65; KDM5B-related condition; KDM5B-RELATED DISORDERS; Mental Retardation, Autosomal Recessive 65; MRT65
Parent terms: is a autosomal recessive intellectual developmental disorder
